Organism: Homo sapiens
Source: miEAA, NPInter mature

microRNAs (1):
- hsa-miR-140-3p

microRNA set: RP11-475J5.6
